Transcription factor: BNC1 (basonuclin zinc finger protein 1)
Species: Homo sapiens
Database: ChEA3 tissue library, prostate
Content: genes co-expressed with the factor in samples of this tissue

Co-expressed genes (300):
COL17A1, SFN, FGFBP1, SOX15, CAV2, CAV1, S100A2, TUBB6, TGFA, S100A14, TNS4, CDH3, GJB3, PLEK2, UPP1, IL20RB, GSDME, ANXA8, TP63, LIMA1, DEPDC7, FERMT1, CYP27B1, SLC6A15, SDC1,
AREG, PORCN, BICD2, OSBPL3, S100A16, FSCN1, TPBG, ANXA3, CD109, ZBED2, CARD10, NT5E, RGS20, DUSP7, PPP4R1, ACSL4, DSE, CLCA2, LAMC2, IL1A, AJUBA, TMEM40, TMEM154, STK17A, PDLIM1,
KRT19, TRIP6, CALML3, SERPINB5, GJB2, DSC3, NECTIN1, PI4K2A, LAMA3, PERP, LAMB3, PTHLH, ARL4C, C19orf33, ARPC2, KRT14, L1CAM, SLC31A2, PHLDA1, KRT5, IKBIP, RAB7B, GPR87, KRT7, AMIGO2,
MEAK7, EFNB1, ITGB4, MT2A, CLTB, ANXA2, MOB3B, RIN1, RAC2, RP11-989E6.13, ITGA6, MICALL1, ANXA8L1, NIPAL4, TMEM256-PLSCR3, TBC1D2, FSTL3, FGF11, KRT17, EGFR, S100A10, EHD2, EREG, FOLR3, SOWAHC,
RTKN, AHNAK2, MISP, SH2D5, TNFRSF6B, ST6GALNAC2, RNF128, PLP2, SHC1, DSG3, KRT6A, SACK1B, GNA15, IL18, PRKCQ, RBBP8, HOMER3, KLK8, OAT, DMKN, CNN2, HTR7, ITGB6, PRSS12, SNAI2,
RAP1GDS1, KRT6B, HES2, WNT7A, TNFAIP1, CAPG, THSD1, KRT9, PALM2AKAP2, PGAP4, LPAR5, KHSRPP1, ARHGAP40, SPHK1, FJX1, SLC2A9, ARL4D, SLC38A5, RP11-1223D19.6, EPGN, PKP2, GSTP1, TFPI2, PPP1R18, DUSP6,
ETHE1, HNRNPA1P33, PREP, SLC25A43, KCNJ5-AS1, SDC4, GJB5, PTPN1, SCEL, COTL1, AP3B1, NTF4, PROCR, KPNA3, SERPINB12, LPCAT2, IER3, STK24, PPP1R14C, ADGRF4, EIF6, CTC-518B2.8, CSTA, TMLHE, AVPI1,
USB1, RPEP6, PCSK9, FST, KLK9, CAPNS2, UBASH3B, FEZ1, NRG1, ITGA3, PDCD1LG2, SLC2A1, SERPINB8, ITPR3, PYGL, KRT16P4, CYP2S1, PRNP, PROSER2, CAST, MDFI, KRT17P6, MTHFD1L, TNFRSF12A, FXYD5,
TMOD3, GJB6, PLCD3, SERPINB13, ARHGEF4, AFAP1L2, RAB38, KRT16P6, C7orf57, SACK1G, MSMO1, YWHAH, SEPTIN10, CLMB, B3GNT2, TWIST2, PFKP, TGFBR2, KRT16, KRT16P5, KRT17P3, LGALS1, VEGFC, DUSP14, F3,
ELF4, MRPS10, NXN, SH3RF2, RAB34, IVL, CTB-60B18.22, BAK1, SLC16A3, G0S2, DAPP1, RTTN, DBNDD2, TAX1BP3, ACOT7, P4HA2, KRTAP2-3, SERPINE2, SERINC2, CD44, RHOD, RARG, TPD52L2, KLF7, S100A11,
GSDMC, STARD4, CBLC, C1orf74, AGPS, MAN2A1, PSMD5, MMP28, CAVIN1, FAT2, CPA4, LUZP1, KCTD11, EHD4, ATP10D, GLRX3, CAPN1, TGM1, HAS3, MST1R, IGSF3, FBXO39, ARSJ, DRC11, CDCA7,
ARHGEF28, PHF19, TXN, INF2, CTSV, KLK7, MSANTD3, SLC35F3, SNX24, ERO1A, ZFP57, HMGA2, ERCC1, ANXA1, TOR4A, PLIN3, TUBB3, MT1E, SPTLC1, AFAP1L1, SLC3A2, OR3A1, IFI27L2, ERLIN1, TM7SF3
